Organism: Homo sapiens
Source: Harmonizome dataset Pathway Commons Protein-Protein Interactions
Set type: interacting protein
Association: protein-protein associations from low-throughput or high-throughput protein-protein interaction data
Measurement: association by data aggregation

Genes (24):
ARRB1 ARRB2 CDC14A GNAI2 GPRASP1 GPRASP2 GRK2 GRK3 GRK4 GRK5 GRK6 GRK7 PKN1 PKN2 PKN3 PRKCA PRKCB PRKCD PRKCE PRKCG PRKCH PRKCI PRKCQ PRKCZ

Gene set: CHRM1
cholinergic receptor, muscarinic 1. The muscarinic cholinergic receptors belong to a larger family of G protein-coupled receptors. The functional diversity of these receptors is defined by the binding of acetylcholine and includes cellular responses such as adenylate cyclase inhibition, phosphoinositide degeneration, and potassium channel mediation. Muscarinic receptors influence many effects of acetylcholine in the central and peripheral nervous system. The muscarinic cholinergic receptor 1 is involved in mediation of vagally-induced bronchoconstriction and in the acid secretion of the gastrointestinal tract. The gene encoding this receptor is localized to 11q13. [provided by RefSeq, Jul 2008] (NCBI Entrez Gene Database, 1128)
Link: http://www.ncbi.nlm.nih.gov/gene/1128
